# immune system process

Organism: Mus musculus
Source: Gene Ontology annotations
Aspect: biological process
Further genes annotated only to more specific terms: 2281
Evidence codes: IBA biological aspect of ancestor; IEA electronic annotation; IMP mutant phenotype

Any process involved in the development or functioning of the immune system, an organismal system for calibrated responses to potential internal or invasive threats.

Genes annotated directly (2):
- Atm (ataxia telangiectasia mutated): acts upstream of or within, IMP PMID:8843194
- Ahr (aryl-hydrocarbon receptor): involved in, IMP PMID:7732381

Genes annotated directly: involved in, IEA (39):
- Card11 (caspase recruitment domain family, member 11)
- Ccl25 (C-C motif chemokine ligand 25)
- Cd160 (CD160 antigen)
- Cd3d (CD3 antigen, delta polypeptide)
- Cd79b (CD79B antigen)
- Cd80 (CD80 antigen)
- Clec4e (C-type lectin domain family 4, member e)
- Dnaja3 (DnaJ heat shock protein family (Hsp40) member A3)
- Ebi3 (Epstein-Barr virus induced gene 3)
- H2-Aa (histocompatibility 2, class II antigen A, alpha)
- H2-Ab1 (histocompatibility 2, class II antigen A, beta 1)
- H2-DMa (histocompatibility 2, class II, locus DMa)
- H2-Ea (histocompatibility 2, class II antigen E alpha)
- H2-Eb1 (histocompatibility 2, class II antigen E beta)
- H2-Eb2 (histocompatibility 2, class II antigen E beta2)
- H2-Oa (histocompatibility 2, O region alpha locus)
- H2-Ob (histocompatibility 2, O region beta locus)
- Hc (hemolytic complement)
- Ifngr1 (interferon gamma receptor 1)
- Il16 (interleukin 16)
- Il18rap (interleukin 18 receptor accessory protein)
- Il2ra (interleukin 2 receptor, alpha chain)
- Jak2 (Janus kinase 2)
- Jaml (junction adhesion molecule like)
- Klrc1 (killer cell lectin-like receptor subfamily C, member 1)
- Klrc2 (killer cell lectin-like receptor subfamily C, member 2)
- Klrc3 (killer cell lectin-like receptor subfamily C, member 3)
- Kmt2a (lysine (K)-specific methyltransferase 2A)
- Lcp2 (lymphocyte cytosolic protein 2)
- Ptprj (protein tyrosine phosphatase receptor type J)
- Ptx3 (pentraxin related gene)
- Sh2d1a (SH2 domain containing 1A)
- Tcf7 (transcription factor 7, T cell specific)
- Tnfaip3 (tumor necrosis factor, alpha-induced protein 3)
- Tnfrsf11a (tumor necrosis factor receptor superfamily, member 11a, NFKB activator)
- Xrcc6 (X-ray repair cross complementing 6)
- Zbp1 (Z-DNA binding protein 1)
- Zfp683 (zinc finger protein 683)
- Zfpm1 (zinc finger protein, multitype 1)

Genes annotated directly: involved in, IBA (9):
Irf4, Irf5, Irf1, Irf7, Irf6, Irf2, Irf8, Irf9, Irf3

Identifier: GO:0002376
Parent terms: is a biological_process
Child terms with annotated genes: leukocyte homeostasis (111); somatic diversification of immune receptors (60); immune effector process (493); activation of immune response (464); myeloid cell homeostasis (176); B cell selection (5); antigen sampling in mucosal-associated lymphoid tissue (1); production of molecular mediator of immune response (59); tolerance induction (16); immune system development (203); immune response (1436); antigen processing and presentation (111); lymphocyte costimulation (30); T cell selection (53); leukocyte activation (685); leukocyte migration (252); immunological memory process (6)
